Organism: Rattus norvegicus
Source: Alliance of Genome Resources disease annotations
Evidence codes: IEA electronic annotation

Associated genes (1):
- Nsun3 (NOP2/Sun RNA methyltransferase 3): implicated via orthology, IEA based on NSUN3 (Hsa)

Disease: combined oxidative phosphorylation deficiency 48
A combined oxidative phosphorylation deficiency that has material basis in homozygous or compound heterozygous mutation in the NSUN3 gene on chromosome 3q11.2.
Identifier: DOID:0112112
Synonyms: COXPD48; NSUN3-RELATED CONDITION
Parent terms: is a autosomal recessive disease; is a combined oxidative phosphorylation deficiency
